# regulation of DNA recombination

Organism: Candidozyma auris
Source: Gene Ontology annotations
Aspect: biological process
Evidence codes: IEA electronic annotation

Any process that modulates the frequency, rate or extent of DNA recombination, a DNA metabolic process in which a new genotype is formed by reassortment of genes resulting in gene combinations different from those that were present in the parents.

Genes annotated directly (1):
- B9J08_001616: acts upstream of or within, IEA

Further genes annotated to more specific terms (3):
B9J08_000255 B9J08_004166 B9J08_004369

Identifier: GO:0000018
Parent terms: is a regulation of DNA metabolic process
Regulates: regulates DNA recombination
Child terms with annotated genes: regulation of reciprocal meiotic recombination (3)
